PMC3023199__F4
Homo sapiens, Harmonizome dataset PFOCR Pathway Figure Associations 2023

Dysregulated expression of fatty acid and cholesterol synthesis genes in liver is reversed by PPARG ligand treatments (Pathway Figure Optical Character Recognition, )

Study: PMC3023199
Link: https://pfocr.wikipathways.org/figures/PMC3023199__F4.html
Set type: pathway

Genes (9):
- ACACA (acetyl-CoA carboxylase alpha)
- FAS (Fas cell surface death receptor)
- GPAM (glycerol-3-phosphate acyltransferase, mitochondrial)
- LSS (lanosterol synthase)
- MVK (mevalonate kinase)
- PMVK (phosphomevalonate kinase)
- POR (cytochrome p450 oxidoreductase)
- SQLE (squalene epoxidase)
- SREBF1 (sterol regulatory element binding transcription factor 1)
